microRNA set: 1-acylglycerophosphoethanolamine O-acyltransferase activity (GO:0106262)
Species: Mus musculus
Database: miEAA, GO Annotations indirect mature

microRNAs (6):
- mmu-miR-10a-5p
- mmu-miR-10b-5p
- mmu-miR-124-3p
- mmu-miR-126a-5p
- mmu-miR-181a-5p
- mmu-miR-875-3p
